GO term: epithelial cell fate commitment
Species: Homo sapiens
Database: Gene Ontology annotations
Description: The process in which the developmental fate of a cell becomes restricted such that it will develop into an epithelial cell.
Identifier: GO:0072148
Parent terms: is a cell fate commitment; part of epithelial cell differentiation
Child terms with annotated genes: Sertoli cell fate commitment (1); endothelial cell fate commitment (8)
Aspect: biological process
Evidence codes: IEA electronic annotation

Genes annotated directly (1):
- CHRD (chordin): involved in, IEA

Further genes annotated to more specific terms (9):
ACVR1, DLL1, NR2F2, NRP1, PDPN, PROX1, RARA, RBPJ, SPTBN4
